uterine corpus cancer
Homo sapiens, Rat Genome Database disease ontology annotations

A uterine cancer that is located in the uterine corpus.

Identifier: DOID:9460
Synonyms: corpus uteri cancer
Parent terms: is a uterine cancer
Child terms with annotated genes: uterine corpus endometrial carcinoma (8353); uterine body mixed cancer (3249); uterine corpus sarcoma (1); endometrial serous adenocarcinoma (2)
Further genes annotated only to more specific terms: 9446
Evidence codes: IAGP association of genotype and phenotype

Genes annotated directly (1):
- MSH2 (mutS homolog 2): IAGP from ClinVar
